renal hypomagnesemia 5 with ocular involvement
Homo sapiens, Alliance of Genome Resources disease annotations

A hypomagnesemia characterized by autosomal recessive inheritance of renal magnesium wasting with hypercalcinosis, progressive renal failure and severe ocular involvement that has material basis in homozygous mutation in the CLDN19 gene on chromosome 1p34.2.

Identifier: DOID:0060881
Synonyms: bilateral macular coloboma with hypercalciuria; CLDN19-RELATED CONDITION; familial hypomagnesemia with hypercalciuria, nephrocalcinosis and severe ocular involvement; FHHNC with severe ocular involvement; HOMG5; hypercalciuria-bilateral macular coloboma syndrome
Parent terms: is a primary hypomagnesemia; is a oculocerebrorenal syndrome; is a calcium metabolism disease; is a renal tubular transport disease; is a Hereditary Eye Diseases
Evidence codes: IAGP association of genotype and phenotype

Associated genes (1):
- CLDN19 (claudin 19): implicated, IAGP
